Disease: nuclear type mitochondrial complex I deficiency 29
Species: Danio rerio
Database: Alliance of Genome Resources disease annotations
Description: A nuclear type mitochondrial complex I deficiency that has material basis in homozygous or compound heterozygous mutation in the TMEM126B gene on chromosome 11q14.1.
Identifier: DOID:0112084
Synonyms: MC1DN29; TMEM126B-RELATED CONDITION
Parent terms: is a autosomal recessive disease; is a nuclear type mitochondrial complex I deficiency
Evidence codes: IEA electronic annotation

Associated genes (1):
- tmem126a (transmembrane protein 126A): implicated via orthology, IEA based on TMEM126B (Hsa)
